Organism: Homo sapiens
Source: TFLink, small- and large-scale evidence (part 2 of 2)

Targets, continued:
MSH3, MSH4, MSH5, MSH6, MSI2, MSL1, MSL2, MSMB, MSRB1, MST1, MTA2, MTCH2, MTCP1, MTDH, MTF2, MTFMT, MTFP1, MTFR1, MTFR1L, MTFR2, MTG1, MTG2, MTHFD1, MTHFD2, MTHFR,
MTHFSD, MTIF3, MTM1, MTMR10, MTMR11, MTMR12, MTMR4, MTMR7, MTNAP1, MTO1, MTPAP, MTPN, MTR, MTRES1, MTREX, MTRF1L, MTRFR, MTTP, MUC1, MUTYH, MVB12A, MVD, MVK, MXD1, MXD3,
MXD4, MXI1, MYADM, MYB, MYBBP1A, MYBL2, MYBPC1, MYBPHL, MYC, MYCBP, MYCBP2, MYD88, MYG1, MYH10, MYH2, MYH7, MYH7B, MYH9, MYL11, MYL12A, MYL4, MYL5, MYLIP, MYLK3, MYLK4,
MYNN, MYO18A, MYO18B, MYO1A, MYO1B, MYO1D, MYO1H, MYO9B, MYOM2, MYOM3, MYOT, MYPOP, MYSM1, MZB1, MZF1, MZT2A, N4BP1, N4BP2, NAA10, NAA15, NAA16, NAA25, NAA35, NAA38, NAA40,
NAA50, NAA80, NABP1, NABP2, NACA, NACC1, NADK, NADSYN1, NAE1, NAGK, NAIF1, NAMPT, NANOGNB, NANP, NANS, NAP1L4, NAP1L5, NAPA, NAPB, NAPEPLD, NAPG, NAPSA, NARF, NARS2, NAT10,
NAT9, NAV1, NAV2, NAXD, NAXE, NBAS, NBEAL1, NBL1, NBPF1, NBPF11, NBPF15, NBPF3, NBPF9, NCAPD2, NCAPD3, NCAPG, NCAPG2, NCAPH, NCAPH2, NCBP1, NCDN, NCEH1, NCK1, NCK2, NCKAP1L,
NCOA1, NCOA4, NCOA5, NCOA6, NCOA7, NCR1, NCSTN, NDC80, NDE1, NDEL1, NDFIP1, NDFIP2, NDP, NDRG1, NDRG2, NDRG3, NDRG4, NDST2, NDUFA11, NDUFA12, NDUFA2, NDUFA3, NDUFA5, NDUFA6, NDUFA8,
NDUFA9, NDUFAB1, NDUFAF4, NDUFAF5, NDUFAF6, NDUFAF7, NDUFB10, NDUFB3, NDUFB4, NDUFB7, NDUFB8, NDUFC1, NDUFC2, NDUFC2-KCTD14, NDUFS4, NDUFS6, NDUFS7, NDUFS8, NDUFV1, NDUFV2, NDUFV3, NEB, NEBL, NECAB1, NECAB2,
NECAP2, NECTIN1, NEDD1, NEDD4L, NEDD8, NEDD8-MDP1, NEIL2, NEIL3, NEK4, NEK5, NEK7, NELFA, NELFB, NELFCD, NELFE, NEMF, NEMP1, NEMP2, NENF, NET1, NEU1, NEURL4, NF1, NF2, NFAT5,
NFATC3, NFE2, NFE2L1, NFE2L2, NFE2L3, NFIX, NFKBIB, NFS1, NFU1, NFX1, NFXL1, NFYA, NFYC, NGDN, NGEF, NGLY1, NGRN, NHERF2, NHLRC3, NIBAN1, NICOL1, NIF3L1, NIPA2, NIPAL1, NIPAL3,
NIPSNAP3A, NISCH, NKAPD1, NKRF, NKTR, NKX3-2, NLK, NLRP6, NMD3, NMNAT2, NMRK1, NMT2, NMU, NMUR1, NNMT, NNT, NOA1, NOAZFP, NOB1, NOC4L, NOCT, NOL3, NOL4L, NOL7, NOL8,
NOLC1, NOMO1, NOMO2, NOMO3, NONO, NOP2, NOP53, NOP56, NOP58, NOS3, NOTCH4, NOXO1, NPAS2, NPAS3, NPAT, NPC1, NPC2, NPHP4, NPHS1, NPIPB8, NPLOC4, NPM1, NPRL3, NR1D1, NR1H2,
NR2C1, NR2C2AP, NR2F2, NR2F6, NR3C2, NR4A2, NR4A3, NRBF2, NRBP1, NRBP2, NRF1, NRG2, NRG4, NRL, NSD1, NSD2, NSDHL, NSF, NSL1, NSMAF, NSMCE2, NSMCE3, NSUN2, NSUN4, NT5C,
NT5C3A, NT5DC2, NTNG2, NTPCR, NUBP1, NUBP2, NUCB1, NUDCD2, NUDT15, NUDT16L1, NUDT19, NUDT2, NUDT21, NUDT6, NUDT7, NUDT8, NUDT9, NUFIP1, NUFIP2, NUMA1, NUMB, NUP107, NUP153, NUP210, NUP214,
NUP42, NUP43, NUP50, NUP62, NUP62CL, NUP85, NUP93, NUSAP1, NUTF2, NXPE3, NXPH4, NXT1, OARD1, OASL, OAT, OAZ2, OBI1, OBSCN-AS1, OCEL1, OCIAD1, OCRL, ODAD1, ODAD3, ODAD4, ODAPH,
ODC1, ODF4, ODR4, OFCC1, OGA, OGDH, OGDHL, OGFOD3, OGG1, OGN, OGT, OIP5, OIT3, OLA1, OMA1, ONECUT2, OOSP1, OPA1, OPN1SW, OPRL1, OPTN, OR2AT4, OR2B6, OR4K5, OR51B5,
OR51D1, OR52B6, OR52K1, OR8D1, ORAI1, ORC3, ORC4, ORC6, ORMDL1, ORMDL3, OS9, OSBP, OSBPL6, OSBPL7, OSBPL8, OSCAR, OSCP1, OSER1, OSGEPL1, OSGIN1, OSGIN2, OSTC, OSTF1, OSTM1, OTOGL,
OTOP2, OTUD3, OTUD4, OTUD5, OTUD6B, OTULIN, OTX1, OVCH2, OXA1L, OXCT1, OXNAD1, OXR1, OXSM, OXSR1, P2RX1, P2RX5, P2RX6, P2RX7, P2RY1, P2RY14, P3H1, P4HA1, P4HA2, P4HB, PAAF1,
PAAT, PABIR1, PABIR2, PABIR3, PABPC1, PABPC4, PABPN1, PACC1, PACRG, PACSIN1, PACSIN2, PAFAH1B1, PAFAH1B2, PAFAH2, PAGE5, PAGR1, PAICS, PAIP2, PAIP2B, PAK1IP1, PALB2, PALM2AKAP2, PALM3, PALMD, PALS1,
PALS2, PAM16, PAN2, PAN3, PANK1, PANK2, PANO1, PANX1, PANX2, PAPOLA, PAPOLG, PAPSS1, PAQR4, PAQR8, PAQR9, PARD3, PARD6A, PARD6B, PARN, PARP1, PARP11, PARP16, PARP2, PARP3, PARP6,
PARS2, PARVB, PASK, PATL1, PATZ1, PAX6, PAX9, PAXBP1, PBDC1, PBK, PBX1, PBX3, PC, PCBD1, PCBP1, PCBP2, PCBP3, PCBP4, PCCA, PCCB, PCDH12, PCDH9, PCED1B, PCF11, PCGF1,
PCGF2, PCGF3, PCGF6, PCID2, PCIF1, PCK1, PCLAF, PCM1, PCMTD1, PCMTD2, PCNA, PCNP, PCNT, PCNX3, PCNX4, PCSK4, PCSK9, PCYOX1, PCYT1A, PDCD1, PDCD10, PDCD2, PDCD2L, PDCD4, PDCD5,
PDCD6, PDCD6IP, PDCD7, PDCL, PDE11A, PDE4A, PDE4C, PDE6G, PDE7A, PDE8A, PDF, PDGFB, PDGFRB, PDHA1, PDIA4, PDIA5, PDLIM1, PDLIM5, PDP1, PDP2, PDPK1, PDRG1, PDS5B, PDSS2, PDXDC1,
PDXP, PDZD11, PDZD2, PDZD8, PDZK1IP1, PEAK1, PEAK3, PEF1, PELI1, PELP1, PER1, PER3, PERP, PET100, PEX1, PEX12, PEX16, PEX2, PEX3, PEX5L, PEX6, PFDN1, PFKFB1, PFKFB2, PFKFB4,
PFKM, PFN1, PFN4, PGAM1, PGAM5, PGAP1, PGAP4, PGBD2, PGBD3, PGBD4, PGLS, PGM2, PGM2L1, PGP, PGPEP1, PGRMC2, PGS1, PHACTR4, PHAF1, PHB2, PHC2, PHC3, PHETA1, PHF1, PHF12,
PHF14, PHF19, PHF20, PHF20L1, PHF23, PHF3, PHF5A, PHF6, PHF7, PHKA2, PHKB, PHKG2, PHLPP1, PHOSPHO2, PHPT1, PHTF2, PHYH, PI16, PI4K2A, PI4K2B, PI4KA, PIAS1, PIAS4, PIBF1, PICALM,
PIERCE2, PIGA, PIGF, PIGH, PIGK, PIGL, PIGM, PIGP, PIGT, PIGV, PIGX, PIGZ, PIH1D1, PIH1D2, PIK3AP1, PIK3C2A, PIK3C2B, PIK3C3, PIK3CA, PIK3CG, PIK3R1, PIK3R2, PIK3R3, PIK3R4, PIKFYVE,
PIM2, PIM3, PINK1, PINLYP, PIP4P1, PIP4P2, PIP5K1A, PIP5K1B, PIP5K1C, PIP5KL1, PIPOX, PIR, PISD, PITHD1, PITPNA, PITPNB, PITPNM1, PITPNM2, PITRM1, PJA2, PKD1, PKD1L2, PKD2L2, PKDCC, PKIB,
PKM, PKMYT1, PKN1, PKN2, PKNOX1, PKNOX2, PKP3, PLA1A, PLA2G12A, PLA2G4C, PLA2G4F, PLA2G6, PLAA, PLAAT2, PLAAT3, PLAAT5, PLAG1, PLAGL1, PLAU, PLAUR, PLBD2, PLCG1, PLCG2, PLCL1, PLD1,
PLD3, PLD6, PLEC, PLEKHA3, PLEKHA6, PLEKHA8, PLEKHB2, PLEKHF2, PLEKHH3, PLEKHM1, PLEKHO1, PLK1, PLK3, PLK4, PLPPR2, PLRG1, PLS1, PLSCR2, PLXDC1, PLXNA1, PLXNB1, PM20D2, PMAIP1, PMCH, PMEL,
PMPCB, PMS2, PMVK, PNISR, PNKD, PNMA6E, PNMA8A, PNN, PNO1, PNPLA4, PNPLA7, PNPLA8, PNPO, PNRC1, PNRC2, POC1B, POC1B-GALNT4, POC5, POFUT2, POFUT4, POGK, POLA1, POLA2, POLB, POLD1,
POLD3, POLDIP3, POLE, POLE3, POLE4, POLG2, POLH, POLI, POLK, POLN, POLR1A, POLR1B, POLR1E, POLR2A, POLR2B, POLR2D, POLR2E, POLR2F, POLR2H, POLR2I, POLR2J, POLR2J2, POLR2J3, POLR2L, POLR3A,
POLR3B, POLR3H, POLR3K, POLRMT, POM121, POM121C, POMGNT2, POMP, POMT1, POMT2, PON3, POP1, POP4, POP5, POP7, POR, POT1, POU2F1, POU3F2, POU4F1, POU6F2, PPA1, PPA2, PPAN, PPARA,
PPARD, PPAT, PPBP, PPCS, PPDPF, PPEF2, PPFIA1, PPFIA3, PPFIBP2, PPHLN1, PPIA, PPIB, PPIF, PPIG, PPIH, PPIL4, PPIP5K2, PPM1B, PPM1D, PPM1F, PPM1G, PPM1J, PPM1K, PPM1M, PPME1,
PPOX, PPP1CB, PPP1CC, PPP1R11, PPP1R12A, PPP1R12B, PPP1R13B, PPP1R14A, PPP1R15A, PPP1R15B, PPP1R1B, PPP1R21, PPP1R27, PPP1R35, PPP1R3B, PPP1R3D, PPP1R3E, PPP1R7, PPP1R8, PPP2CA, PPP2R1A, PPP2R2A, PPP2R2D, PPP2R3B, PPP2R3C,
PPP2R5A, PPP2R5B, PPP4R2, PPP4R3A, PPP4R3B, PPP5C, PPP6C, PPP6R1, PPTC7, PPWD1, PQBP1, PRADC1, PRAME, PRC1, PRDM10, PRDM4, PRDM6, PRDX1, PRDX4, PRDX5, PRDX6, PREB, PRELID3A, PRELID3B, PREP,
PREPL, PRF1, PRICKLE4, PRIM1, PRIMPOL, PRKAB1, PRKAB2, PRKAG2, PRKAR1A, PRKAR2A, PRKAR2B, PRKCB, PRKCE, PRKCI, PRKCSH, PRKD1, PRKD2, PRKDC, PRKG1, PRKN, PRKRA, PRKRIP1, PRL, PRMT2, PRMT5,
PRMT7, PRMT9, PROKR1, PRORP, PROS1, PROSER2, PROX2, PRP4K, PRPF18, PRPF19, PRPF3, PRPF38A, PRPF38B, PRPF39, PRPF40A, PRPF40B, PRPF8, PRPS1, PRPSAP1, PRPSAP2, PRR11, PRR13, PRR14, PRR29, PRR3,
PRR7, PRR9, PRRC2B, PRRC2C, PRRT1, PRRT2, PRRT4, PRSS16, PRSS23, PRSS27, PRSS42P, PRUNE1, PRXL2B, PSAP, PSD, PSENEN, PSIP1, PSKH1, PSKH2, PSMA2, PSMA3, PSMA4, PSMA5, PSMA7, PSMB1,
PSMB10, PSMB3, PSMB4, PSMB6, PSMB7, PSMC3IP, PSMC4, PSMC6, PSMD10, PSMD12, PSMD14, PSMD8, PSMD9, PSME3IP1, PSMG2, PSMG4, PSPC1, PSRC1, PSTK, PTBP1, PTBP3, PTCD1, PTCD2, PTCD3, PTEN,
PTER, PTGDR2, PTGER1, PTGER3, PTGER4, PTGES3, PTGR1, PTGR2, PTGR3, PTK2, PTK2B, PTMA, PTMS, PTOV1, PTP4A1, PTP4A2, PTPA, PTPN1, PTPN12, PTPN13, PTPN2, PTPN23, PTPN4, PTPN7, PTPRA,
PTPRB, PTPRF, PTPRG, PTPRJ, PTPRS, PTRHD1, PTS, PTTG1IP, PUDP, PURB, PURG, PUS3, PUSL1, PVR, PWP1, PWWP2A, PWWP3A, PXK, PXMP2, PXMP4, PXN, PXT1, PYCR3, PYGB, PYGL,
PYGO2, QKI, QNG1, QPCTL, QPRT, QSER1, QTGAL, QTMAN, QTRT2, R3HCC1, R3HDM1, R3HDM2, R3HDM4, RAB10, RAB11B, RAB11FIP1, RAB12, RAB14, RAB18, RAB1A, RAB1B, RAB21, RAB23, RAB29, RAB32,
RAB33A, RAB33B, RAB35, RAB36, RAB37, RAB39A, RAB3A, RAB3B, RAB3GAP1, RAB3GAP2, RAB3IL1, RAB3IP, RAB40B, RAB40C, RAB42, RAB4A, RAB5B, RAB5C, RAB5IF, RAB6A, RAB6B, RAB7A, RAB8A, RABEP1, RABEP2,
RABEPK, RABGAP1, RABGAP1L, RABGEF1, RABGGTA, RABGGTB, RABIF, RABL6, RAC1, RACGAP1, RAD18, RAD21, RAD23A, RAD23B, RAD51, RAD51AP1, RAD51D, RAD52, RAD54B, RAD54L, RAD9A, RAD9B, RADX, RAF1, RAI14,
RALA, RALB, RALGAPA2, RALGAPB, RALGDS, RALGPS1, RALGPS2, RAMAC, RAMP1, RAN, RANBP2, RANBP3, RANGAP1, RANGRF, RAP2A, RAP2B, RAP2C, RAPGEF2, RAPGEF6, RARA, RARB, RARS1, RASA1, RASA4, RASAL1,
RASGEF1B, RASGRF2, RASGRP3, RASIP1, RASSF1, RASSF4, RASSF5, RASSF6, RASSF7, RAVER1, RAX2, RB1CC1, RBAK, RBAK-RBAKDN, RBBP4, RBBP6, RBBP7, RBBP8, RBBP9, RBCK1, RBFA, RBFOX2, RBIS, RBKS, RBL1,
RBL2, RBM10, RBM12, RBM12B, RBM14, RBM15, RBM17, RBM18, RBM19, RBM22, RBM23, RBM25, RBM26, RBM27, RBM3, RBM38, RBM39, RBM45, RBM47, RBM48, RBM4B, RBM5, RBM6, RBM7, RBM8A,
RBMX2, RBMXL1, RBP3, RBPJ, RBPMS, RBSN, RBX1, RC3H1, RCAN1, RCAN3, RCBTB2, RCC1, RCC2, RCE1, RCN1, RCN2, RCSD1, RD3L, RDH10, RDH11, RDH13, RDM1, RECQL4, REDIC1, REEP3,
REEP4, REG4, RELA, RELB, RELL1, RELL2, RELT, REPIN1, RER1, RERE, RESF1, REST, RETREG2, RETREG3, RETSAT, REV1, REV3L, REXO2, REXO4, REXO5, RFC2, RFESD, RFK, RFLNA, RFT1,
RFX1, RFX2, RFXANK, RFXAP, RGL1, RGL2, RGL3, RGMA, RGR, RGS12, RGS19, RGS20, RGS4, RGS5, RGS9, RGS9BP, RHAG, RHBDD1, RHBDD3, RHCE, RHCG, RHEB, RHEBL1, RHOA, RHOB,
RHOBTB3, RHOD, RHOG, RHOT1, RHOT2, RHOV, RHPN1, RHPN2, RIBC1, RIC1, RIC8A, RIC8B, RIDA, RIGI, RIIAD1, RILP, RILPL1, RIMOC1, RIOK2, RIPK1, RIPK2, RIPOR1, RIPOR3, RIT1, RLIM,
RLN3, RMC1, RMDN1, RMDN3, RMI1, RMI2, RMND1, RNASEH1, RNASEL, RNASET2, RND1, RND2, RNF11, RNF115, RNF123, RNF125, RNF130, RNF138, RNF139, RNF14, RNF145, RNF149, RNF166, RNF167, RNF168,
RNF170, RNF187, RNF19B, RNF20, RNF207, RNF208, RNF212B, RNF213, RNF215, RNF216, RNF217, RNF220, RNF227, RNF24, RNF26, RNF32, RNF38, RNF40, RNF41, RNF44, RNF5, RNF7, RNF8, RNFT1, RNFT2,
RNGTT, RNH1, RNPC3, RNPEPL1, RNPS1, RO60, ROCK1, ROMO1, ROPN1L, ROR2, RP1L1, RPA1, RPA2, RPA3, RPE, RPF2, RPL10, RPL10A, RPL11, RPL13, RPL13A, RPL14, RPL15, RPL19, RPL21,
RPL24, RPL26L1, RPL27, RPL27A, RPL31, RPL35, RPL35A, RPL36, RPL36A, RPL36A-HNRNPH2, RPL37A, RPL39L, RPL3L, RPL41, RPL5, RPL7, RPL8, RPL9, RPLP0, RPLP1, RPLP2, RPP14, RPP21, RPP38, RPRD1A,
RPRD1B, RPRD2, RPS10, RPS10-NUDT3, RPS11, RPS12, RPS13, RPS15, RPS15A, RPS16, RPS18, RPS19, RPS19BP1, RPS24, RPS27, RPS29, RPS3A, RPS4X, RPS6, RPS6KA3, RPS6KA5, RPS6KB1, RPS6KB2, RPS6KC1, RPS8,
RPS9, RPUSD3, RPUSD4, RRAGA, RRAS, RRAS2, RRM1, RRM2, RRP1, RRP12, RRP15, RRP36, RRP7A, RRP8, RRP9, RSAD1, RSBN1, RSF1, RSL1D1, RSL24D1, RSPH1, RSPH14, RSPH3, RSPO4, RSPRY1,
RSRC1, RSRP1, RSU1, RTCA, RTEL1, RTEL1-TNFRSF6B, RTKN2, RTL10, RTL6, RTL8A, RTN3, RTN4, RTN4IP1, RTTN, RUBCN, RUNX1T1, RUSC1, RWDD1, RWDD2B, RXFP4, RXRA, RXRB, RYBP, S100A1, S100A11,
S100A16, S100A2, S100PBP, S100Z, S1PR1, S1PR5, SAAL1, SACK1A, SACM1L, SAE1, SAFB, SAFB2, SAMD11, SAMD13, SAMD4A, SAMD5, SAMHD1, SAMM50, SAMTOR, SANBR, SAP18, SAP30, SARAF, SARS1, SARS2,
SART1, SART3, SASS6, SAT1, SAT2, SATB2, SAXO1, SAXO2, SAXO5, SAXO6, SAYSD1, SBDS, SBF1, SBF2, SBNO1, SBNO2, SBSPON, SC5D, SCAF1, SCAF11, SCAF4, SCAI, SCAMP1, SCAMP3, SCAMP4,
SCAP, SCAPER, SCARB2, SCFD1, SCFD2, SCG3, SCGB1A1, SCLT1, SCMH1, SCML1, SCML2, SCN5A, SCN9A, SCNN1A, SCNN1B, SCO2, SCRN3, SCRT1, SCRT2, SCT, SCUBE1, SCYL2, SDCBP, SDCCAG8, SDE2,
SDF2, SDF2L1, SDF4, SDHA, SDHAF2, SDHAF4, SDHB, SDHD, SDR39U1, SDSL, SEC11C, SEC14L1, SEC14L4, SEC14L5, SEC16A, SEC22A, SEC22C, SEC23A, SEC23IP, SEC24A, SEC24C, SEC24D, SEC31A, SEC61A1, SEC61A2,
SEC61B, SEC61G, SEC62, SEC63, SECISBP2, SECISBP2L, SEH1L, SEL1L, SELENOF, SELENOI, SELENOK, SELENON, SELENOO, SELENOT, SELENOW, SELL, SELPLG, SEMA4B, SEMA4C, SEMA4F, SEMA6A, SENP1, SENP2, SENP3, SENP3-EIF4A1,
SENP6, SENP7, SEPHS2, SEPSECS, SEPTIN1, SEPTIN11, SEPTIN2, SEPTIN9, SERAC1, SERGEF, SERHL2, SERINC1, SERINC3, SERINC5, SERP1, SERPINB1, SERPINB6, SERPINE3, SERPINI1, SERTAD1, SERTAD2, SERTAD3, SERTAD4, SESN1, SESN2,
SESTD1, SET, SETD1B, SETD2, SETD4, SETD7, SETDB1, SETDB2, SF1, SF3A2, SF3B1, SF3B2, SF3B3, SF3B6, SFI1, SFMBT1, SFMBT2, SFR1, SFRP5, SFT2D1, SFT2D2, SFT2D3, SFTA2, SFTPA1, SFTPA2,
SFXN1, SFXN2, SFXN3, SGCE, SGF29, SGK1, SGK2, SGK3, SGMS1, SGO1, SGO2, SGPL1, SGSM1, SGTA, SGTB, SH2B1, SH2B2, SH2B3, SH2D2A, SH2D3C, SH2D5, SH3BGR, SH3BP5, SH3GL1, SH3TC1,
SH3TC2, SH3YL1, SHB, SHC1, SHC4, SHCBP1, SHD, SHF, SHKBP1, SHLD2, SHLD3, SHMT1, SHMT2, SHOC2, SHPK, SHPRH, SHQ1, SHROOM1, SIAH1, SIDT2, SIGLECL1, SIK3, SIKE1, SIL1, SIN3B,
SINHCAF, SIRAL1, SIRAL2, SIRT1, SIRT2, SIRT4, SIRT5, SIRT6, SIRT7, SIVA1, SIX1, SIX5, SKA1, SKA2, SKA3, SKIC2, SKIC3, SKIDA1, SKIL, SKP2, SLAMF1, SLAMF9, SLC10A3, SLC10A4, SLC10A7,
SLC12A6, SLC12A8, SLC12A9, SLC16A1, SLC16A13, SLC17A1, SLC17A2, SLC17A7, SLC18A1, SLC18B1, SLC19A2, SLC1A4, SLC1A5, SLC20A2, SLC22A11, SLC22A13, SLC22A14, SLC22A4, SLC22A5, SLC23A2, SLC24A1, SLC25A10, SLC25A11, SLC25A12, SLC25A13,
SLC25A16, SLC25A19, SLC25A20, SLC25A21, SLC25A23, SLC25A25, SLC25A28, SLC25A3, SLC25A30, SLC25A32, SLC25A33, SLC25A35, SLC25A36, SLC25A37, SLC25A40, SLC25A42, SLC25A44, SLC25A45, SLC25A5, SLC25A51, SLC26A11, SLC26A2, SLC26A4, SLC26A8, SLC27A1,
SLC27A5, SLC28A1, SLC29A1, SLC2A11, SLC2A3, SLC2A4, SLC2A4RG, SLC30A1, SLC30A10, SLC30A4, SLC30A5, SLC30A7, SLC31A1, SLC33A1, SLC34A1, SLC35A3, SLC35A4, SLC35B1, SLC35B3, SLC35D1, SLC35E2A, SLC35E3, SLC35E4, SLC35F2, SLC35G1,
SLC35H1, SLC36A4, SLC38A10, SLC38A12, SLC38A2, SLC38A5, SLC38A6, SLC38A8, SLC39A11, SLC39A14, SLC39A3, SLC39A6, SLC39A7, SLC39A8, SLC39A9, SLC3A1, SLC3A2, SLC41A2, SLC43A1, SLC43A3, SLC44A1, SLC46A1, SLC46A3, SLC48A1, SLC49A3,
SLC49A4, SLC4A1AP, SLC4A2, SLC4A8, SLC50A1, SLC52A3, SLC5A10, SLC5A11, SLC5A2, SLC5A3, SLC5A5, SLC60A2, SLC66A1, SLC67A2, SLC68A1, SLC6A19, SLC6A6, SLC7A11, SLC7A5, SLC7A8, SLC7A9, SLC9A5, SLC9A6, SLC9A9, SLC9B1,
SLC9D1, SLCO2B1, SLCO3A1, SLF2, SLK, SLTM, SLU7, SLX4, SLX4IP, SMAD3, SMAD4, SMAD5, SMAD6, SMAD7, SMAP1, SMAP2, SMARCA2, SMARCA4, SMARCA5, SMARCB1, SMARCC1, SMARCD2, SMARCD3, SMC1A, SMC4,
SMC5, SMC6, SMCO1, SMCP, SMG6, SMG9, SMIM10L2A, SMIM10L2B, SMIM12, SMIM13, SMIM14, SMIM20, SMIM3, SMIM32, SMIM7, SMNDC1, SMOX, SMPD1, SMU1, SMYD3, SMYD4, SNAI3, SNAP23, SNAP29, SNAP47,
SNAPC1, SNAPC4, SNAPC5, SNCB, SNCG, SND1, SNPH, SNRK, SNRNP25, SNRNP70, SNRPA, SNRPA1, SNRPB, SNRPB2, SNRPD1, SNRPG, SNTB2, SNUPN, SNW1, SNX1, SNX11, SNX12, SNX13, SNX14, SNX15,
SNX16, SNX19, SNX25, SNX3, SNX4, SNX5, SNX8, SOAT1, SOCS1, SOCS4, SOCS5, SOCS7, SOD1, SOD2, SORBS1, SORT1, SOS1, SOS2, SOSTDC1, SOX5, SOX6, SP1, SP110, SP2, SP4,
SP5, SPACA5, SPACA6, SPAG1, SPAG16, SPAG5, SPAG6, SPAG8, SPAG9, SPAST, SPATA1, SPATA17, SPATA2, SPATA20, SPATA21, SPATA2L, SPATA31A6, SPATA31F3, SPATA4, SPATC1L, SPATS1, SPATS2, SPATS2L, SPC24, SPCS2,
SPCS3, SPDL1, SPDYC, SPECC1, SPECC1L, SPEN, SPG11, SPG21, SPG7, SPHK1, SPHK2, SPI1, SPICE1, SPIDR, SPIN2B, SPIN4, SPINK4, SPIRE2, SPO11, SPOCD1, SPOCK2, SPOP, SPPL2A, SPPL2B, SPPL3,
SPRED2, SPRING, SPRR2A, SPRTN, SPRY1, SPRY2, SPRYD7, SPSB2, SPTA1, SPTAN1, SPTB, SPTBN1, SPTBN2, SPTBN4, SPTLC1, SPTSSA, SPTY2D1, SPX, SQLE, SRBD1, SRCAP, SRD5A1, SRD5A3, SREBF2, SREK1,
SRF, SRFBP1, SRGAP1, SRGAP3, SRP19, SRP54, SRP68, SRP72, SRP9, SRPK1, SRPK2, SRPRA, SRPRB, SRR, SRRD, SRRM1, SRRM5, SRRT, SRSF1, SRSF10, SRSF11, SRSF2, SRSF3, SRSF4, SRSF5,
SRSF6, SRSF7, SRSF9, SS18L1, SS18L2, SSB, SSBP1, SSBP2, SSBP3, SSBP4, SSH1, SSH2, SSMEM1, SSNA1, SSPOP, SSR1, SSR3, SSR4, SSTR3, SSX2IP, ST13, ST18, ST3GAL5, ST3GAL6, ST6GALNAC1,
ST6GALNAC2, ST7, ST7L, ST8SIA6, STAG1, STAG2, STAM, STAMBP, STAP2, STARD10, STARD3, STARD3NL, STARD4, STARD5, STARD6, STARD7, STARD8, STARD9, STAT1, STAT2, STAT3, STAU2, STC2, STEAP1B, STIL,
STIM1, STIM2, STK11IP, STK17B, STK32B, STK32C, STK38, STK38L, STK4, STK40, STMN1, STOM, STOML1, STOML2, STON2, STPG1, STPG2, STRA6, STRADA, STRN, STRN3, STT3A, STT3B, STUB1, STX10,
STX12, STX18, STX1A, STX2, STX4, STX7, STX8, STXBP2, STXBP3, STXBP5, STYX, SUCLA2, SUCO, SUDS3, SUFU, SUGP1, SUGP2, SULT1A2, SULT6B1, SUMF2, SUMO1, SUMO2, SUMO3, SUN1, SUN2,
SUOX, SUPT3H, SUPT4H1, SUPT5H, SUPT6H, SUPT7L, SUPV3L1, SUSD1, SUSD4, SUV39H1, SUV39H2, SVBP, SWI5, SWSAP1, SYAP1, SYCE2, SYCE3, SYCP2, SYCP2L, SYDE2, SYF2, SYMPK, SYN1, SYNGAP1, SYNGR4,
SYNRG, SYP, SYPL1, SYS1, SYS1-DBNDD2, SYT17, SYT5, SYT7, SYTL1, SYVN1, SZRD1, TAB1, TAB3, TACC1, TACC3, TACR2, TADA1, TADA2B, TAF1, TAF10, TAF12, TAF1A, TAF1B, TAF4B, TAF6,
TAF7, TAFAZZIN, TAL1, TALDO1, TANGO2, TANK, TAOK1, TAOK2, TAP1, TARBP1, TARS1, TARS2, TASOR2, TASP1, TATDN2, TATDN3, TAX1BP3, TBATA, TBC1D10A, TBC1D10B, TBC1D12, TBC1D13, TBC1D14, TBC1D17, TBC1D19,
TBC1D2, TBC1D20, TBC1D22B, TBC1D23, TBC1D24, TBC1D25, TBC1D31, TBC1D32, TBC1D4, TBC1D5, TBC1D7, TBC1D8, TBCA, TBCC, TBCCD1, TBCD, TBCE, TBK1, TBL1X, TBP, TBPL1, TBX10, TBX18, TBX19, TBX3,
TBXA2R, TCAIM, TCEA1, TCEAL8, TCEANC, TCEANC2, TCERG1, TCF12, TCF19, TCF25, TCF3, TCF4, TCF7L2, TCFL5, TCHP, TCN1, TCN2, TCOF1, TCP1, TCP11L2, TCTA, TCTN1, TDH, TDP1, TDP2,
TDRD7, TDRP, TEAD1, TEAD2, TEAD4, TEC, TECPR1, TECR, TEF, TEN1, TENT2, TENT4A, TENT4B, TENT5A, TENT5C, TEP1, TEPSIN, TERF1, TERF2IP, TES, TESK1, TESK2, TESMIN, TET2, TEX10,
TEX14, TEX15, TEX264, TEX30, TEX55, TEX9, TF, TFAM, TFAP2A, TFAP4, TFB1M, TFB2M, TFCP2, TFDP1, TFDP2, TFE3, TFF1, TFG, TFR2, TFRC, TGDS, TGFB2, TGIF1, TGIF2-RAB5IF, TGOLN2,
THADA, THAP1, THAP11, THAP12, THAP3, THAP5, THAP6, THAP7, THAP8, THAP9, THEM4, THEM6, THG1L, THNSL1, THOC1, THOP1, THRA, THRAP3, THRSP, THUMPD2, THUMPD3, TIA1, TIAL1, TIAM2, TICAM2,
TICRR, TIGAR, TIGD1, TIGD2, TIGD4, TIGD5, TIGD6, TIMM10, TIMM10B, TIMM13, TIMM21, TIMM22, TIMM29, TIMM44, TIMM8B, TIMM9, TIMP1, TINAGL1, TINF2, TIPARP, TIRAP, TJP2, TK1, TK2, TKFC,
TLCD1, TLCD3B, TLE2, TLE3, TLE4, TLE6, TLK2, TLN1, TLNRD1, TLR1, TLR6, TLX1, TM2D1, TM2D2, TM2D3, TM6SF1, TM7SF3, TM9SF2, TM9SF3, TMA7, TMBIM1, TMBIM6, TMC6, TMC8, TMCC1,
TMCC3, TMCO6, TMED1, TMED10, TMED2, TMED3, TMED4, TMED5, TMED9, TMEM100, TMEM102, TMEM106B, TMEM106C, TMEM108, TMEM109, TMEM115, TMEM116, TMEM117, TMEM120B, TMEM126B, TMEM127, TMEM131, TMEM131L, TMEM135, TMEM138,
TMEM140, TMEM141, TMEM143, TMEM145, TMEM14A, TMEM14B, TMEM14C, TMEM150A, TMEM156, TMEM160, TMEM161B, TMEM164, TMEM167B, TMEM168, TMEM169, TMEM170A, TMEM170B, TMEM175, TMEM179, TMEM179B, TMEM182, TMEM184A, TMEM185A, TMEM186, TMEM187,
TMEM198, TMEM208, TMEM209, TMEM214, TMEM217, TMEM218, TMEM219, TMEM221, TMEM222, TMEM223, TMEM225, TMEM231, TMEM232, TMEM233, TMEM238, TMEM239, TMEM245, TMEM247, TMEM248, TMEM250, TMEM253, TMEM255B, TMEM259, TMEM260, TMEM263,
TMEM267, TMEM273, TMEM33, TMEM38A, TMEM38B, TMEM41B, TMEM43, TMEM44, TMEM45A, TMEM45B, TMEM50A, TMEM50B, TMEM51, TMEM52, TMEM53, TMEM59, TMEM60, TMEM62, TMEM63A, TMEM63B, TMEM65, TMEM67, TMEM69, TMEM70, TMEM79,
TMEM86A, TMEM87A, TMEM87B, TMEM94, TMEM97, TMEM9B, TMF1, TMIGD2, TMOD2, TMOD3, TMPO, TMPPE, TMPRSS11F, TMPRSS3, TMPRSS4, TMPRSS9, TMSB10, TMUB1, TMUB2, TMX1, TMX2, TMX3, TMX4, TNFAIP2, TNFAIP3,
TNFRSF10A, TNFRSF10B, TNFRSF12A, TNFRSF19, TNFSF13B, TNIK, TNIP1, TNK2, TNKS, TNKS2, TNNC1, TNNI3K, TNP1, TNPO2, TNRC6B, TNS1, TNS3, TNXB, TOB1, TOB2, TOGARAM1, TOLLIP, TOM1L2, TOMM20, TOMM20L,
TOMM34, TOMM40, TOMM40L, TOMM5, TOMM7, TOP1, TOP1MT, TOP2B, TOP6BL, TOPBP1, TOR1AIP1, TOR1AIP2, TOR3A, TP53, TP53BP1, TP53BP2, TP53INP1, TPCN1, TPCN2, TPD52L2, TPGS1, TPM1, TPM4, TPMT, TPR,
TPRA1, TPRKB, TPST1, TPX2, TRA2B, TRABD2A, TRADD, TRAF5, TRAF7, TRAJ11, TRAJ12, TRAJ13, TRAJ14, TRAJ22, TRAJ23, TRAJ24, TRAJ25, TRAJ27, TRAJ28, TRAJ40, TRAJ6, TRAJ7, TRAM1, TRAP1, TRAPPC1,
TRAPPC10, TRAPPC12, TRAPPC13, TRAPPC14, TRAPPC2, TRAPPC2B, TRAPPC3, TRAPPC5, TRAPPC6A, TRAPPC8, TRAPPC9, TRAV40, TRBV5-1, TRDJ3, TRDMT1, TRDV3, TREM1, TRGV8, TRIB1, TRIB2, TRIB3, TRIM21, TRIM23, TRIM24, TRIM25,
TRIM28, TRIM32, TRIM33, TRIM37, TRIM38, TRIM39, TRIM41, TRIM46, TRIM52, TRIM55, TRIM56, TRIM58, TRIM6-TRIM34, TRIM63, TRIM67, TRIM68, TRIM69, TRIM72, TRIP10, TRIP13, TRIP4, TRIT1, TRMO, TRMT1, TRMT10A,
TRMT10B, TRMT10C, TRMT11, TRMT112, TRMT13, TRMT2A, TRMT44, TRMT61B, TRNAU1AP, TRPC1, TRPC4AP, TRPM1, TRPM4, TRPM7, TRPS1, TRPV2, TRUB1, TRUB2, TSACC, TSC22D1, TSC22D2, TSC22D3, TSC22D4, TSEN15, TSEN2,
TSEN34, TSEN54, TSG101, TSGA10, TSHZ1, TSHZ2, TSLIG1, TSLIG3A, TSLIG3C, TSNARE1, TSPAN10, TSPAN12, TSPAN13, TSPAN14, TSPAN17, TSPAN3, TSPAN31, TSPAN32, TSPAN4, TSPAN7, TSPOAP1, TSPYL2, TSPYL4, TSR2, TSR3,
TSSC4, TSTD2, TTBK2, TTC1, TTC13, TTC14, TTC21A, TTC21B, TTC23, TTC24, TTC3, TTC33, TTC34, TTC39A, TTC7A, TTC7B, TTC9C, TTI2, TTL, TTLL1, TTLL11, TTLL12, TTLL13, TTLL4, TTLL5,
TTLL6, TTLL9, TTPAL, TUBA1B, TUBA1C, TUBA4A, TUBB, TUBB2A, TUBB2B, TUBB4A, TUBB4B, TUBD1, TUBE1, TUBG1, TUBGCP3, TUFM, TUFT1, TULP1, TULP2, TULP4, TUT7, TVP23B, TWF2, TWNK, TXLNA,
TXN, TXN2, TXNDC11, TXNDC12, TXNDC16, TXNDC9, TXNIP, TXNL1, TXNL4A, TXNL4B, TXNRD1, TXNRD3, TYRO3, TYW1, TYW1B, TYW3, TZMP1, U2AF1L4, U2AF2, U2SURP, UAP1, UBA1, UBA2, UBA3, UBA5,
UBA52, UBA6, UBA7, UBAC2, UBALD1, UBALD2, UBAP1, UBAP2L, UBASH3A, UBC, UBE2B, UBE2D3, UBE2D4, UBE2E1, UBE2F, UBE2F-SCLY, UBE2G1, UBE2G2, UBE2K, UBE2M, UBE2N, UBE2O, UBE2S, UBE2T, UBE2V1,
UBE2V2, UBE2Z, UBE3A, UBE3C, UBE3D, UBE4A, UBE4B, UBL3, UBLCP1, UBN1, UBN2, UBQLN1, UBQLN2, UBR1, UBR2, UBR3, UBR4, UBR5, UBR7, UBTD1, UBXN1, UBXN10, UBXN11, UBXN2A, UBXN4,
UBXN7, UBXN8, UCHL3, UCHL5, UCK1, UCP2, UCP3, UEVLD, UFD1, UFL1, UFSP1, UGCG, UGGT2, UGP2, UHRF1, UIMC1, ULBP1, ULBP2, ULBP3, ULK1, UMAD1, UNC13D, UNC45A, UNC50, UNC5B,
UNC79, UNG, UNK, UPF1, UPF2, UPK1B, UPK3BL1, UPP2, UQCC1, UQCC2, UQCC5, UQCC6, UQCR10, UQCR11, UQCRB, UQCRC1, UQCRC2, UQCRQ, URB1, URGCP, UROD, UROS, USF1, USH1G, USO1,
USP10, USP14, USP15, USP20, USP21, USP22, USP24, USP27X, USP28, USP3, USP31, USP34, USP35, USP37, USP38, USP39, USP4, USP40, USP41P, USP42, USP43, USP48, USP49, USP5, USP53,
USP6NL, USP9X, UTP14A, UTP18, UTP20, UTP23, UTP25, UTP4, UTP6, UTRN, UVRAG, UVSSA, UXS1, VAMP2, VAMP3, VAMP7, VANGL1, VAPA, VAPB, VARS1, VARS2, VASH1, VASP, VBP1, VCF1,
VCF2, VCL, VCPIP1, VCPKMT, VDAC3, VEPH1, VEZT, VGF, VHL, VILL, VIM, VIPAS39, VIPR2, VMA21, VMA22, VMAC, VMP1, VPS11, VPS13A, VPS13C, VPS13D, VPS18, VPS26B, VPS26C, VPS28,
VPS29, VPS35, VPS36, VPS37C, VPS37D, VPS45, VPS4A, VPS4B, VPS51, VPS52, VPS53, VPS8, VPS9D1, VRK1, VRK3, VWA5A, VWA7, VWA8, VWDE, VXN, WAC, WAPL, WARS1, WARS2, WAS,
WASF1, WASHC3, WASHC5, WASL, WBP1, WBP11, WBP1L, WBP2, WBP4, WDFY1, WDFY2, WDFY3, WDHD1, WDPCP, WDR1, WDR12, WDR13, WDR18, WDR19, WDR25, WDR3, WDR33, WDR35, WDR36, WDR37,
WDR4, WDR43, WDR44, WDR45, WDR45B, WDR47, WDR48, WDR53, WDR54, WDR55, WDR5B, WDR6, WDR62, WDR7, WDR76, WDR77, WDR81, WDR86, WDR89, WDSUB1, WDTC1, WHAMM, WHR1, WIPF2, WIPI2,
WNK1, WNK2, WNK4, WNT1, WNT10B, WNT16, WNT2B, WNT3, WNT4, WNT9B, WRN, WRNIP1, WSCD2, WT1, WTAP, WWOX, WWP1, WWP2, WWTR1, XAB2, XIAP, XKR9, XPA, XPC, XPNPEP1,
XPNPEP3, XPO1, XPO4, XPO5, XPO6, XPO7, XPOT, XRCC1, XRCC2, XRCC3, XRCC4, XRCC5, XRCC6, XRRA1, YARS1, YARS2, YBEY, YDJC, YEATS4, YIF1A, YIF1B, YIPF1, YIPF2, YIPF5, YIPF6,
YJU2B, YLPM1, YPEL1, YPEL2, YPEL3, YPEL5, YTHDC1, YTHDC2, YTHDF1, YTHDF3, YWHAG, YWHAH, YWHAZ, YY1AP1, ZBED1, ZBED11, ZBED4, ZBED5, ZBED8, ZBTB1, ZBTB10, ZBTB12, ZBTB14, ZBTB17, ZBTB18,
ZBTB24, ZBTB25, ZBTB3, ZBTB35, ZBTB37, ZBTB38, ZBTB4, ZBTB40, ZBTB41, ZBTB43, ZBTB45, ZBTB49, ZBTB5, ZC2HC1C, ZC3H10, ZC3H13, ZC3H14, ZC3H15, ZC3H18, ZC3H3, ZC3H6, ZC3H7A, ZC3H8, ZC3HC1, ZC4H2,
ZCCHC14, ZCCHC2, ZCCHC7, ZCCHC8, ZCCHC9, ZCWPW1, ZDHHC12, ZDHHC16, ZDHHC17, ZDHHC22, ZDHHC24, ZDHHC4, ZDHHC5, ZDHHC7, ZEB1, ZEB2, ZER1, ZFAND2A, ZFAND3, ZFAND5, ZFAT, ZFP1, ZFP14, ZFP30, ZFP36L1,
ZFP62, ZFP64, ZFP69B, ZFP82, ZFP90, ZFP91, ZFP91-CNTF, ZFP92, ZFPL1, ZFPM1, ZFR, ZFR2, ZFTRAF1, ZFX, ZFYVE1, ZFYVE16, ZFYVE19, ZFYVE21, ZFYVE26, ZFYVE27, ZFYVE28, ZGPAT, ZGRF1, ZHX1, ZHX1-C8orf76,
ZHX3, ZIC2, ZKSCAN8, ZMAT3, ZMAT5, ZMIZ1, ZMPSTE24, ZMYM1, ZMYM2, ZMYM3, ZMYM4, ZMYM5, ZMYM6, ZMYND10, ZMYND12, ZMYND8, ZNF10, ZNF100, ZNF101, ZNF106, ZNF107, ZNF117, ZNF12, ZNF136, ZNF138,
ZNF14, ZNF142, ZNF143, ZNF146, ZNF169, ZNF17, ZNF174, ZNF175, ZNF177, ZNF18, ZNF181, ZNF182, ZNF184, ZNF185, ZNF19, ZNF195, ZNF2, ZNF20, ZNF214, ZNF215, ZNF217, ZNF219, ZNF232, ZNF234, ZNF248,
ZNF25, ZNF251, ZNF253, ZNF254, ZNF257, ZNF263, ZNF276, ZNF277, ZNF280A, ZNF280B, ZNF280C, ZNF280D, ZNF281, ZNF284, ZNF285, ZNF286A, ZNF287, ZNF296, ZNF3, ZNF30, ZNF319, ZNF32, ZNF320, ZNF322, ZNF324,
ZNF324B, ZNF326, ZNF329, ZNF335, ZNF33A, ZNF33B, ZNF34, ZNF343, ZNF354A, ZNF366, ZNF384, ZNF391, ZNF394, ZNF408, ZNF41, ZNF410, ZNF414, ZNF416, ZNF420, ZNF423, ZNF425, ZNF428, ZNF429, ZNF43, ZNF430,
ZNF431, ZNF436, ZNF438, ZNF44, ZNF440, ZNF441, ZNF442, ZNF443, ZNF444, ZNF445, ZNF449, ZNF473, ZNF483, ZNF484, ZNF486, ZNF490, ZNF493, ZNF497, ZNF500, ZNF503, ZNF510, ZNF511, ZNF511-PRAP1, ZNF514, ZNF518B,
ZNF519, ZNF521, ZNF526, ZNF527, ZNF530, ZNF540, ZNF546, ZNF547, ZNF548, ZNF551, ZNF552, ZNF554, ZNF555, ZNF558, ZNF559, ZNF563, ZNF564, ZNF565, ZNF566, ZNF567, ZNF57, ZNF571, ZNF572, ZNF576, ZNF579,
ZNF582, ZNF583, ZNF584, ZNF585A, ZNF586, ZNF587B, ZNF589, ZNF593, ZNF607, ZNF609, ZNF615, ZNF616, ZNF622, ZNF624, ZNF626, ZNF627, ZNF630, ZNF638, ZNF639, ZNF641, ZNF646, ZNF652, ZNF653, ZNF654, ZNF655,
ZNF658, ZNF66, ZNF664, ZNF668, ZNF669, ZNF670, ZNF670-ZNF695, ZNF672, ZNF674, ZNF675, ZNF678, ZNF680, ZNF681, ZNF683, ZNF684, ZNF687, ZNF688, ZNF69, ZNF692, ZNF695, ZNF699, ZNF700, ZNF701, ZNF703, ZNF705A,
ZNF706, ZNF708, ZNF709, ZNF711, ZNF713, ZNF714, ZNF717, ZNF718, ZNF726, ZNF736, ZNF74, ZNF740, ZNF746, ZNF749, ZNF75A, ZNF75D, ZNF761, ZNF765, ZNF766, ZNF770, ZNF774, ZNF778, ZNF780A, ZNF781, ZNF784,
ZNF787, ZNF788P, ZNF789, ZNF79, ZNF791, ZNF799, ZNF8, ZNF80, ZNF800, ZNF804A, ZNF804B, ZNF805, ZNF81, ZNF821, ZNF823, ZNF83, ZNF837, ZNF84, ZNF843, ZNF844, ZNF845, ZNF852, ZNF865, ZNF878, ZNF879,
ZNF891, ZNF91, ZNF92, ZNF93, ZNF98, ZNFX1, ZNHIT1, ZNHIT3, ZNRD2, ZNRF2, ZP3, ZRANB2, ZRSR2, ZSCAN12, ZSCAN18, ZSCAN20, ZSCAN23, ZSCAN25, ZSCAN26, ZSCAN29, ZSCAN30, ZSCAN32, ZSCAN5A, ZSWIM1, ZSWIM3,
ZSWIM4, ZSWIM7, ZSWIM8, ZWINT, ZXDC, ZZEF1

Transcription factor: MEIS2 (Meis homeobox 2)
